# COMMD3

Organism: Homo sapiens
Source: Enrichr library BioPlex 2017
Set type: proteins that physically interact with the named protein or belong to its complex
Resource: http://bioplex.hms.harvard.edu/

Genes (28):
- CCDC22 (CCC complex scaffolding subunit CCDC22)
- CCDC93 (CCC complex scaffolding subunit CCDC93)
- CD33 (CD33 molecule)
- CNGA3 (cyclic nucleotide gated channel subunit alpha 3)
- COMMD1 (copper metabolism domain containing 1)
- COMMD10 (COMM domain containing 10)
- COMMD2 (COMM domain containing 2)
- COMMD4 (COMM domain containing 4)
- COMMD5 (COMM domain containing 5)
- COMMD6 (COMM domain containing 6)
- COMMD7 (COMM domain containing 7)
- COMMD8 (COMM domain containing 8)
- COMMD9 (COMM domain containing 9)
- DENND10 (DENN domain containing 10)
- FAM167A (family with sequence similarity 167 member A)
- IL13RA2 (interleukin 13 receptor subunit alpha 2)
- JOSD2 (Josephin domain containing 2)
- KIF2B (kinesin family member 2B)
- LAMP3 (lysosome associated membrane protein 3)
- MIA2 (MIA SH3 domain ER export factor 2)
- ODAD3 (outer dynein arm docking complex subunit 3)
- PACC1 (proton activated chloride channel 1)
- SPACA1 (sperm acrosome associated 1)
- TNFSF8 (TNF superfamily member 8)
- TRIM16L (tripartite motif containing 16 like (pseudogene))
- VPS26C (VPS26 endosomal protein sorting factor C)
- VPS29 (VPS29 retromer complex component)
- VPS35L (VPS35 endosomal protein sorting factor like)
